Organism: Homo sapiens
Source: DisGeNET, all sources
Class: Laboratory Procedure

Score 0.1 to 0.3 (52):
CCT6A CPS1 NIPSNAP2 GCKR GRK6 KLKB1 LTA4H MIP PAH PDGFRL PHKG1 SERPINA1 PRKAR1B PRODH PSPH RBMS2 SLC7A2 PSPHP1 SEMA5A DLGAP1 ATP5MJ CCT4 DGCR5 SUMF2 PHGDH
GLS2 CHCHD2 PRKAG2 BCAS3 TXNL4B SLC38A4 CENPN ANKH SPC25 NDRG2 SHROOM3 G6PC2 NAV3 HOGA1 PKD1L2 SLC16A10 CCDC38 SPRYD4 SLC13A5 ZNF713 ASPG C17orf100 LINC02245 LINC00598 ALOX15P1
PPM1K-DT LINC02306

Disease: Amino acids measurement
UMLS: C0201874
